NHLH2
Homo sapiens, miEAA, miRTarBase mature

microRNAs (5):
- hsa-miR-146a-3p
- hsa-miR-4766-5p
- hsa-miR-4635
- hsa-miR-431-5p
- hsa-miR-4714-5p
